# L-2-aminoadipate:2-oxoglutarate transaminase activity

Organism: Sus scrofa
Source: Gene Ontology annotations
Aspect: molecular function
Evidence codes: IEA electronic annotation

Catalysis of the reaction: L-2-aminoadipate + 2-oxoglutarate = 2-oxoadipate + L-glutamate.

Genes annotated directly (1):
- AADAT (aminoadipate aminotransferase): enables, IEA

Identifier: GO:0047536
Synonyms: 2-aminoadipate aminotransferase activity; 2-aminoadipate transaminase activity
Parent terms: is a transaminase activity
